Organism: Rattus norvegicus
Source: Rat Genome Database disease ontology annotations
Evidence codes: ISO sequence orthology

Genes annotated directly (3):
- Uvssa (UV-stimulated scaffold protein A): ISO from CTD PMID:22466610
- Ercc8 (ERCC excision repair 8, CSA ubiquitin ligase complex subunit): ISO from CTD
- Ercc6 (ERCC excision repair 6, chromatin remodeling factor): ISO from CTD PMID:26972010

Disease: UV-sensitive syndrome
A skin disease characterized by photosensitivity and liver spots (solar lentigines).
Identifier: DOID:0060240
Parent terms: is a autosomal recessive disease; is a syndrome; is a photosensitivity disease
Child terms with annotated genes: UV-Sensitive Syndrome 2 (1); UV-Sensitive Syndrome 1 (1); UV-Sensitive Syndrome 3 (1)
